GO term: type 2 galanin receptor binding
Species: Homo sapiens
Database: Gene Ontology annotations
Description: Binding to a type 2 galanin receptor.
Identifier: GO:0031765
Parent terms: is a galanin receptor binding
Aspect: molecular function
Evidence codes: IDA direct assay

Genes annotated directly (2):
- GAL (galanin and GMAP prepropeptide): enables, IDA PMID:24517231
- SPX (spexin hormone): enables, IDA PMID:24517231
